N-acylsphingosine amidohydrolase activity
Xenopus laevis, Gene Ontology annotations

Catalysis of the reaction: an N-acylsphing-4-enine + H2O = a fatty acid + sphing-4-enine.

Identifier: GO:0017040
Parent terms: is a hydrolase activity, acting on carbon-nitrogen (but not peptide) bonds, in linear amides
Aspect: molecular function
Evidence codes: IEA electronic annotation

Genes annotated directly: enables, IEA (9):
acer1.L acer2.L acer2.S acer3.L acer3.S asah1.L asah2.L naaa.L naaal.L
